# cAMP-dependent protein kinase regulator activity

Organism: Drosophila melanogaster
Source: Gene Ontology annotations
Aspect: molecular function
Evidence codes: IEA electronic annotation; IMP mutant phenotype

Modulation of the activity of the enzyme cAMP-dependent protein kinase.

Genes annotated directly (2):
- Pka-R1 (Protein kinase, cAMP-dependent, regulatory subunit type 1): enables, IMP PMID:9348350; IEA
- Pka-R2 (Protein kinase, cAMP-dependent, regulatory subunit type 2): enables, IEA

Further genes annotated to more specific terms (1):
- sws (swiss cheese)

Identifier: GO:0008603
Synonyms: 3',5' cAMP-dependent protein kinase regulator activity; 3',5'-cAMP-dependent protein kinase regulator activity; adenosine 3',5'-cyclophosphate-dependent protein kinase regulator activity; cyclic AMP-dependent protein kinase regulator activity
Parent terms: is a protein kinase regulator activity
Child terms with annotated genes: cAMP-dependent protein kinase inhibitor activity (3)
